# regulation of protein insertion into mitochondrial membrane involved in apoptotic signaling pathway

Organism: Homo sapiens
Source: Harmonizome dataset GO Biological Process Annotations
Set type: biological process
Association: gene-biological process associations from curated gene annotations
Measurement: association by literature curation

Any process that modulates the frequency, rate or extent of protein insertion into mitochondrial membrane involved in apoptotic signaling pathway. (Gene Ontology, GO_1900739)

Genes (25):
- AKT1 (AKT serine/threonine kinase 1)
- BAD (BCL2 associated agonist of cell death)
- BCL2 (BCL2 apoptosis regulator)
- BCL2L11 (BCL2 like 11)
- BID (BH3 interacting domain death agonist)
- BMF (Bcl2 modifying factor)
- CASP8 (caspase 8)
- DYNLL1 (dynein light chain LC8-type 1)
- DYNLL2 (dynein light chain LC8-type 2)
- E2F1 (E2F transcription factor 1)
- GZMB (granzyme B)
- MAPK8 (mitogen-activated protein kinase 8)
- NMT1 (N-myristoyltransferase 1)
- PMAIP1 (phorbol-12-myristate-13-acetate-induced protein 1)
- PPP3CC (protein phosphatase 3 catalytic subunit gamma)
- PPP3R1 (protein phosphatase 3 regulatory subunit B, alpha)
- SFN (stratifin)
- TFDP1 (transcription factor Dp-1)
- TP53 (tumor protein p53)
- YWHAB (tyrosine 3-monooxygenase/tryptophan 5-monooxygenase activation protein beta)
- YWHAE (tyrosine 3-monooxygenase/tryptophan 5-monooxygenase activation protein epsilon)
- YWHAG (tyrosine 3-monooxygenase/tryptophan 5-monooxygenase activation protein gamma)
- YWHAH (tyrosine 3-monooxygenase/tryptophan 5-monooxygenase activation protein eta)
- YWHAQ (tyrosine 3-monooxygenase/tryptophan 5-monooxygenase activation protein theta)
- YWHAZ (tyrosine 3-monooxygenase/tryptophan 5-monooxygenase activation protein zeta)

Link: http://amigo.geneontology.org/amigo/term/GO:1900739
